Organism: Homo sapiens
Source: ENCORI (starBase), predicted sites supported by Argonaute CLIP-seq

Targets (433):
ABLIM1 AC099811.2 AC120057.2 AC132217.2 ACO2 ACSL3 ADAR ADISSP AGO1 AGPAT3 AGRN AIF1L AKT1S1 AMPD2 ANKRD52 AP3S2 APOE ARF1 ARHGAP1 ARHGAP35 ARHGDIA ARHGEF18 ARL8A ARLN ARRB2
ATF7 ATL2 ATL3 ATP11A ATP2A2 ATP2B2 ATP6V0A1 ATP9A ATXN2L B4GALT5 BBC3 BCAM BCL2L12 BCL2L13 BCL9L BLCAP BRD3 BRD4 C6orf141 CACFD1 CALR CALY CAMKK2 CAPN15 CBARP
CBX8 CCDC85C CD93 CDC14B CDC42EP4 CDH1 CDK4 CDK6 CDKN2A CELF1 CELSR1 CEP170B CGGBP1 CHST15 CITED2 CLCN6 CLSTN1 CMIP CNN2 CNOT12 CNOT6L COL5A1 COX19 CPTP CRAT
CSK CSNK2A1 CTBP1 CTDSP1 CYB5R3 CYTH1 CYTH2 DAZAP1 DBN1 DCUN1D2 DDA1 DDI2 DENND4B DFFA DGKD DGKQ DLC1 DLGAP4 DLX1 DPP9 DYRK1A EEF1A2 EFNA5 EHMT1 ELN
ELOA ENTPD4 EPB41L1 EPHA2 EPHB4 ERC1 ERO1A EXD3 EZR FAM168B FAM43A FASN FBXL12 FBXL16 FHIP1B FKBP8 FKBP9 FLNA FLT1 FNBP1 FOXK1 FOXK2 FRMD8 FZD8 G6PD
GABARAP GALNT2 GATAD2A GDF11 GFOD1 GGA3 GIGYF1 GLI3 GMDS GNA11 GNAI2 GNAO1 GNB1 GPR107 GPR173 GPX4 GRB2 GRIN1 GRIN2D GRINA GRK2 GRK6 GSK3A GTF3C1 GUCD1
GYS1 H6PD HDAC10 HIPK2 HOXB8 HOXC10 HOXC11 HOXC8 HSPB1 HSPG2 IFNLR1 IGF1R IGF2 IGF2BP2 IL11 IL32 ILF3 ILK ING5 INO80E INS-IGF2 INTS15 IP6K1 IPO9 IQSEC1
ISL2 JADE2 JOSD1 JUNB JUND JUP KCNK5 KCTD12 KDM2A KDM6B KHSRP KIAA0930 KIF3A KIFC2 KIRREL1 KLC1 KLC2 KLF10 KLF7 KMT2A LDB2 LDLRAP1 LINGO1 LMTK3 LPP
LRP10 LRPAP1 LRRC14 LRRC3 LRRC8A LTBP4 MAD2L2 MAFK MAP4 MAPK8IP3 MCL1 MDM2 MDM4 MED1 MEN1 MGAT4B MIDEAS MIGA2 MINK1 MKI67 MKNK2 MMRN1 MNT MOGS MRTFA
MST1 MTA1 MTCL2 MTSS2 MVD MXD4 MYADM MYL9 MYO1D N4BP1 NACC1 NACC2 NAV2 NCKAP5L NCLN NCS1 NECTIN2 NFIC NFIX NKIRAS2 NLE1 NONO NRARP NT5C3B NUFIP2
NUP43 NXF1 ONECUT3 OTUB1 OTX1 PABPN1 PACS2 PACSIN2 PAFAH1B1 PCGF3 PCSK1N PDCD11 PDXP PEX26 PGAP1 PHB2 PHF12 PI4K2A PIM3 PIP5K1C PITPNB PITPNM2 PKN2 PLOD3 PLXND1
PNPLA2 POGLUT3 PPFIA3 PPP1R12C PPP1R16B PPP5C PRKCD PRKDC PRR12 PTAR1 PTBP1 PTBP3 PTPRF PWWP3A QKI RAB11B RAB22A RAB35 RAB5C RABL6 RAP1GAP2 RASL10B RBMX RCC2 REXO1
RGMA RHOB RLIM RNPEPL1 RPL28 RPL29 RRP1B S100A16 SALL1 SBF1 SBK1 SCAMP4 SCD SEC14L1 SERTAD2 SESN3 SETD1B SEZ6L2 SFN SH3GL1 SHPK SIK1 SIM2 SIRT2 SKI
SLC10A7 SLC12A7 SLC16A3 SLC25A1 SLC25A22 SLC25A40 SLC26A1 SLC6A11 SLC6A6 SLITRK1 SMAD3 SNRNP200 SOBP SOCS6 SORBS3 SOX11 SOX13 SPATA33 SPECC1L SPOCK2 SPPL3 SPRED2 SPRY4 SPSB3 SRL
STK11 STK17B STX16 STX1A STXBP1 SUN2 SUSD6 SYNGAP1 SYNGR2 SZRD1 SZT2 TACC3 TAMALIN TATDN2 TBC1D16 TBC1D24 TBL1X TBX1 TEAD1 TEDC2 TIMM13 TINAGL1 TLN1 TLX3 TMBIM1
TMEM132A TMEM170A TMEM184B TMEM259 TMEM33 TNKS TNRC18 TNRC6B TNS4 TOR4A TP53I11 TP53INP1 TRIM59 TRPV1 TSKU TSPAN14 TTC21B TTYH3 UBE2M UBR4 UGGT1 UNK UNKL USP2 USP22
USP5 USP9X VAMP2 VASP VAT1 VPS37B VWA1 WASF2 WDR1 WDR5 WNK2 WWP2 XPO6 YIPF4 YY1 Z83844.2 ZBTB4 ZBTB7A ZBTB7B ZC3H18 ZFAND3 ZFP36L1 ZFPM1 ZNF219 ZNF385A
ZNF512B ZNF516 ZNF609 ZNF701 ZNF703 ZNF710 ZNF787 ZYX

microRNA: hsa-miR-1908-5p
